Organism: Drosophila melanogaster
Source: Alliance of Genome Resources disease annotations
Evidence codes: IEA electronic annotation

Associated genes (1):
- Scgdelta (Sarcoglycan delta): implicated via orthology, IEA based on SGCG (Hsa), Sgcg (Mmu)

Disease: autosomal recessive limb-girdle muscular dystrophy type 2C
An autosomal recessive limb-girdle muscular dystrophy that has material basis in homozygous mutation in the gamma-sarcoglycan gene (SGCG) on chromosome 13q12.
Identifier: DOID:0110277
Synonyms: autosomal recessive limb-girdle muscular dystrophy 5; DMDA; DMDA1; Duchenne-like muscular dystrophy, autosomal recessive, type 1; gamma-sarcoglycanopathy; LGMD2C
Parent terms: is a autosomal recessive limb-girdle muscular dystrophy
